Organism: Homo sapiens
Source: Harmonizome dataset GDSC Cell Line Gene Expression Profiles
Set type: cell line
Association: gene-cell line associations by differential expression of gene across cell lines
Measurement: gene expression by microarray

High expression (112):
SLC22A2, DYNC2LI1, LACTB2, EHHADH, NPEPPS, UGT2A3, TP53BP2, FXYD2, STAT1, SLC2A2, NUP42, GCC2, KCNJ16, THSD4, TGOLN2, STAT4, MALT1, HAVCR1, HLF, DNAJC13, TNFAIP1, PLEKHA1, PREX2, SLC17A1, SERPINA6,
CAPZA2, SALL1, UGT2B28, ENTPD4, UGCG, CLEC4E, AMACR, ATP10D, PILRB, HABP2, SKAP2, ITGAV, BTG1, TSPAN12, COBLL1, ANXA4, DZIP3, PPP2R3A, HOXA5, SLC17A3, MMP7, BICC1, VPS41, CRYM, HOXA4,
WASHC4, PCSK5, HNF1B, RAD51D, HOXA9, PDZK1, KCNJ8, MATCAP2, KCNJ13, VCAN, SPTBN1, SPAG16, COMMD8, PKDREJ, KL, CDH16, TOM1L1, AKR1B1, SULT1C2, GLS, VCAM1, CXCL5, PDZK1IP1, BDH2, TMEM255A,
RNF170, TIA1, CA2, GATAD1, PTPN3, TNFRSF11B, RGS20, SST, UXS1, BHMT2, PPP2CB, CYTL1, PPP1R1A, CWC25, IFT38, HIPK2, B9D1, MRS2, BLVRA, RHOT1, MAPKAPK3, CRYZ, NR2C1, ARL4C, RNF185,
SPP1, CLDND1, BIRC3, CHRNB1, DLG1, STX2, GALNT14, PRODH2, SEPTIN2, TEX13B, IKBKB, SNX10

Low expression (114):
MAP6D1, ST3GAL4, CAPN15, MADD, XIAP, CCDC85B, ALDOC, BRF1, GTF2A1, UAP1, FOXN2, ZNF574, SUV39H1, ASCC2, NRDC, NCAPH2, PMP2, PANK4, CEMIP, SOX15, HAX1, JUNB, MPC1, HCAR3, NDUFA7,
RBM10, GRK6, PCDH17, AKT2, HAUS7, ZNF609, DDX49, NDUFB11, FBP1, NAPG, DCXR, GMEB1, RNF113A, DPYSL4, NAA10, STRN4, PWP2, PPP3CB, RNF123, ABI3BP, UBIAD1, CYP2W1, SCG5, SERGEF, AGTR1,
SART1, LAMA4, NRXN2, LOC440895, ADCY1, CES1, PCDH12, AP1B1, DGKZ, CAND2, INTS11, YY1AP1, SUGP1, AFG3L2, TIMM44, MYEF2, MED8, DCPS, FRAT2, RNF2, TIMM50, ADAM20, RPS6KA6, LCP1, GCDH,
FAIM2, PLSCR4, RCC1, CSF2RB, NHERF2, CYP3A4, BNIP1, SRPX2, PSMD4, TBX2, SUMO3, TOMM40, TENT4A, SLC30A4, NOSIP, FANCE, TMEM87A, EXOSC5, SCAMP3, GRK2, UTP14A, GALC, FAU, CST1, RARA,
IGHMBP2, HYPK, NDUFS7, LARP1, UPF1, COL4A6, MAML1, CD37, DYRK3, AGXT, COPE, MAZ, FGF4, COX7B

Set: CAL-54
